Organism: Mus musculus
Source: MSigDB 2026.2.Mm, GO cellular component

Members (5):
Dusp22, Dnm2, Phpt1, Pdpn, Actr3

Gene set: GOCC_LEADING_EDGE_OF_LAMELLIPODIUM
leading edge of lamellipodium
Exact source: GO:0061851
